Organism: Bos taurus
Source: Gene Ontology annotations
Aspect: molecular function
Evidence codes: IEA electronic annotation

Genes annotated directly (1):
- ABCB6 (ATP binding cassette subfamily B member 6): enables, IEA

GO term: ABC-type heme transporter activity
Catalysis of the reaction: ATP + H2O + heme(in) = ADP + phosphate + heme(out).
Identifier: GO:0015439
Synonyms: ATP-dependent heme transmembrane transporter activity; haem-transporting ATPase activity; heme-transporting ATPase activity
Parent terms: is a heme transmembrane transporter activity; is a ABC-type transporter activity
